Kabuki make-up syndrome
Homo sapiens, Enrichr library DisGeNET

Set type: genes associated with a disease
Resource: https://www.disgenet.org

Genes (17):
- SEPTIN9
- ANOS1 (anosmin 1)
- EPHB2 (EPH receptor B2)
- HNRNPK (heterogeneous nuclear ribonucleoprotein K)
- HTC2 (hypertrichosis 2 (generalized, congenital))
- KDM6A (lysine demethylase 6A)
- KMT2B (lysine methyltransferase 2B)
- KMT2D (lysine methyltransferase 2D)
- MACROD2 (mono-ADP ribosylhydrolase 2)
- MAPK1 (mitogen-activated protein kinase 1)
- MKKS (MKKS centrosomal shuttling protein)
- RABGEF1 (RAB guanine nucleotide exchange factor 1)
- RAP1A (RAP1A, member of RAS oncogene family)
- RAP1B (RAP1B, member of RAS oncogene family)
- SOX3 (SRY-box transcription factor 3)
- TERF2IP (TERF2 interacting protein)
- UTY (ubiquitously transcribed tetratricopeptide repeat containing, Y-linked)
